Organism: Homo sapiens
Source: ChEA3 tissue library, cervix
Content: genes co-expressed with the factor in samples of this tissue

Co-expressed genes (300):
HSD11B2 YPEL3 NRN1L RP11-551L14.8 BMP8A NAA60 PINK1 CTD-2575K13.6 TGFBR3L ORAI3 KRT8P46 RP11-134G8.6 ENPP7P8 LMNTD2 SMPDL3B PLP1 AC027682.1 SPNS1 SVIL2P RP11-456N14.6 POLDIP2 CDK3 HMGB3P20 HOXA6 CCDC33
RP11-894J14.5 SELENON RP11-10K17.3 LA16C-60H5.7 SULT1A2 ZP3RP LRRC37A15P C1QTNF3-AMACR RP11-55J15.2 BEND3P3 CYP4F35P BTNL10P RP11-69H7.2 PPIEL LIAT1 ATF7 RP4-777O23.3 FTCD AP000347.4 ALX3 SIGLEC16 KCTD21 ANTXRL RP3-465N24.5 IGSF5
ZNF710 RPTN PKD1L3 VPS51 KRTAP5-2 CELF6 LGALS9C ANKRD20A9P AL450992.6 OR7E14P SLC25A18 CDRT15 OVCA2 SIGLEC22P SLC38A3 XXBAC-BPG181B23.6 DRC11L OS9 KRTAP5-11 CSPG4P13 CD177 LGALS9B FER1L6 AP000304.12 RP11-123K3.4
PDXDC1 ESRRAP2 SERGEF GPR146 SLC7A4 HSD3B1 ANKFN1 IFITM4P TM4SF18 ATE1OSP RP11-343C2.9 STAB2 CYP4F12 RP3-454G6.2 ENPP7P1 ST7 ZNF705EP CTXN2 CFAP410 E2F4 PFN1P6 HLA-H RP13-726E6.2 KCNK4 NUPR2
NBEAP3 TTC36 RP11-403F21.4 WFIKKN2 HLF LMO7DN ADAM20P1 RP13-33H18.1 RPL13 SPDYE12 FSTL5 GS1-259H13.13 LA16C-306E5.2 TMEM61 C16orf46 RP11-81A22.5 FAM86FP VPS11 RP11-481L19.2 LAMP5 SNX18P26 CALCB RPS3AP34 GCOM1 C1QTNF9B
AP002884.2 NOP53 PDPK2P RP11-986G18.3 RP11-360D2.1 PCBP2 RP11-795F19.5 RP11-96C23.11 CRHBP RP11-690I21.3 LRCOL1 MYO1H OR8T1P FAM90A2P RP11-343C2.7 RAB3A KCNIP2 PLAC9 HMGN2P28 GLUD1P2 LBX2 AF011889.5 AC213203.1 RP11-77K12.5 TSPEAR
RAB40AL RP4-665N4.4 CARHSP1 RP11-763B22.3 CFAP99 RP11-141C7.2 NR2E3 RP11-402G3.3 SORD CTD-2313N18.7 INHCAP DEXI AGAP12P RP11-392E22.5 CHRM1 RP11-506K19.1 AC007875.2 AC090954.5 PTCHD3P1 FAM86HP EDN3 KRTDAP OR7E13P RP11-23J9.6 GPS2
AC090958.5 AC010547.9 KCNE2 SSPOP SIGLEC6 ERICH6 FAM86KP TRIOBP MIPEPP3 MBL3P MED28P7 ZSWIM9 RP11-106M3.2 RP3-391O22.3 IGHE UBE2Q2P16 RP11-303G3.6 RP4-614O4.11 ANKRD20A5P RP11-307N16.6 LGR5 SSUH2 PLGLB2 FAM86B2 RPS21P4
PFN1P4 GS1-114I9.3 GOLGA8M AC144568.4 TBC1D26 ACSM4 SPDYE18 PFN1P3 SULT1A3 GIMD1 MUC3A R3HDML CDRT15P1 RP11-403P17.5 RPL23AP51 CYP2G1P NIPA2P1 PPP1R2P6 ACR CEACAM20 TMEM238L GCSHP3 OR4N2 AC025263.3 RP11-508N22.9
UBE2Q2P6 FAM187B2P RP11-382B18.5 RP13-210D15.4 AC093724.2 PRSS51 IDSP1 AC005779.2 TRGV2 ACSM5 SYNM DPYS TRIM26BP ARSL GLUD1P6 ANKRD20A18P RP11-17M15.2 RP11-369J21.13 TEX14BP AC004381.8 FAM90A12 MS4A15 RP13-210D15.9 DUXAP8 PGBD4P3
RP11-231C14.6 SCGB2A2 RNY4P13 GUCY2C SLC6A21P RP11-885B4.2 OR2A1 SLC35F4 LDC1P CDX1 RP11-481L19.3 RP11-672F9.1 MRPL42P4 RP11-100G15.10 SLC9C2 PAH RP1-131F15.2 TMC3 ANKRD62P1 ZNF729 RP11-119J18.1 RP11-206L10.8 PPP1R2P2 DLGAP2 RP11-113C12.4
NT5C1B PDZK1P1 CYP4F24P FOXD3 LRRC37A6P PFN1P8 RP11-141C7.5 RP11-402G3.5 RP11-433C9.3 DEFB109B OR52H2P UGT2A3 TRBV27 TSSK2 FXYD6-FXYD2 TUBA3D UBE2Q2P11 C1QTNF9 RP6-24A23.6 PPP1R2P1 HSD3BP5 ZNF705A RAB44 CTD-2547E10.6 RP1-172N19.1

Transcription factor: SKOR1 (SKI family transcriptional corepressor 1)
